GO term: atrial ventricular junction remodeling
Species: Mus musculus
Database: Gene Ontology annotations
Description: The reorganization or renovation of heart tissue that contributes to the maturation of the connection between an atrium and a ventricle.
Identifier: GO:0003294
Synonyms: atrial ventricular junction remodelling; atrioventricular junction remodeling
Parent terms: is a tissue remodeling; part of heart morphogenesis
Aspect: biological process
Evidence codes: IGI genetic interaction; IMP mutant phenotype

Genes annotated directly (2):
- Gja1 (gap junction protein, alpha 1): acts upstream of or within, IGI with Gja5 PMID:10969038
- Gja5 (gap junction protein, alpha 5): acts upstream of or within, IMP PMID:10969038
